Organism: Mus musculus
Source: CellMarker 2.0
Tissue: Subcutaneous adipose tissue
Condition: normal

Marker genes (1):
- GR-1: review (PMID 35171653)

Cell type: Neural stem cell, Subcutaneous adipose tissue
Cell Ontology: CL:0000047
Papers: Antimicrobial production by perifollicular dermal preadipocytes is essential to the pathophysiology of acne. Science translational medicine 2022 (PMID 35171653)
